# neuron projection development (GO:0031175)

Organism: Caenorhabditis elegans
Source: WormEnrichr library Coexpression Predicted GO Biological Process 2018
Set type: genes predicted for the term from their co-expression with genes already linked to it

Genes (200):
set-16, aex-3, grdn-1, stn-1, dsh-1, aptf-1, jac-1, lgc-39, acy-1, rhgf-2, ptrn-1, bug-1, mapk-15, tol-1, cpna-5, elks-1, ptp-3, elt-6, dyf-1, col-76, shn-1, lin-17, smp-1, chd-3, mig-10,
ceh-34, unc-18, B0198.3, mig-6, daf-19, frm-3, egl-19, syg-1, mec-8, snf-1, dys-1, pmk-3, F47G4.4, atgp-1, dep-1, ric-3, plx-2, frm-2, nab-1, twf-2, ceh-6, osm-12, pros-1, cdh-4, klc-2,
vab-3, ftt-2, unc-53, zfp-1, unc-6, eya-1, lim-4, ttx-1, cst-1, dlg-1, tbx-2, zfh-2, dpy-27, hst-3.2, unc-33, daf-3, unc-5, mks-3, sup-37, apl-1, sdn-1, unc-70, cwn-2, zoo-1, jmjd-3.1,
syd-1, bicd-1, ajm-1, gldi-4, R09E10.5, unc-86, unc-36, atf-2, sup-12, cfi-1, dpy-17, lin-10, efn-2, F10E7.9, jkk-1, lgl-1, alg-1, syd-2, lin-59, sax-3, lin-11, mab-20, cgef-1, egl-30, nsy-4,
che-2, hbl-1, kal-1, gei-4, mps-2, egl-27, gpb-1, aqp-2, ddr-1, crb-1, unc-112, madd-2, unc-14, unc-129, cam-1, efn-4, unc-83, rgs-1, vab-1, rrc-1, dgk-1, apb-1, cwn-1, Y67D8C.9, hlb-1,
gid-2, exc-5, sfrp-1, ldb-1, rpm-1, ceh-48, asd-2, cdh-3, exc-7, C56G2.4, dma-1, ceh-20, cbp-1, jnk-1, ccb-1, unc-115, gldi-7, jph-1, let-526, slo-1, egl-46, ten-1, lad-2, pag-3, F43B10.1,
clec-78, pac-1, gpa-7, cnt-2, fmi-1, unc-3, unc-10, zag-1, lrk-1, hmr-1, gap-2, ccep-290, magi-1, unc-73, mig-15, afd-1, ast-1, toca-1, cls-3, sma-9, col-121, madd-4, F14B4.1, pha-4, apa-2,
unc-30, dgn-1, che-3, C17H11.6, ced-11, marc-4, syg-2, spc-1, coh-1, lrch-1, che-11, che-12, aat-3, rab-28, unc-79, unc-41, ebax-1, uig-1, sad-1, unc-2, dyb-1, twk-11, unc-44, ceh-22, dyf-19
